Organism: Homo sapiens
Source: Institute of Bioinformatics, Enrichment Map gene sets

Genes (33):
CBL, CDK2, CDKN1B, CISH, CSF3, CSF3R, FTH1, GAB2, GRB2, hCG_2014051, IL3RA, INPP5D, JAK1, LCK, LYN, MAPK1, MAPK14, MAPK3, PLA2G1B, POM121, PRKCI, PTPN11, REL, RPS6KA1, SHC1,
SOCS3, SOD1, STAT1, STAT3, STAT5B, SYK, SYP, TYK2

Pathway: G-CSF
